Organism: Caenorhabditis elegans
Source: Alliance of Genome Resources disease annotations
Evidence codes: IEA electronic annotation

Associated genes (1):
- cof-2 (Olfactomedin-like domain-containing protein): implicated via orthology, IEA based on GLDN (Hsa)

Disease: lethal congenital contracture syndrome 11
A lethal congenital contracture syndrome characterized by multiple flexion and extension joint contractures resulting from reduced or absent fetal movements that has material basis in homozygous or compound heterozygous mutation in the GLDN gene on chromosome 15q21.
Identifier: DOID:0061267
Synonyms: LCCS11; lethal congenital contracture arthrogryposis-11
Parent terms: is a lethal congenital contracture syndrome
